Organism: Mus musculus
Source: MSigDB 2026.2.Mm, GO biological process

Members (164):
Aadac, Abca1, Abca5, Abcg1, Abcg4, Acadl, Acadvl, Acat2, Agt, Agtr1a, Agtr1b, Akr1d1, Akt1, Angptl3, Aplp2, Apoa1, Apoa2, Apoa4, Apoa5, Apob, Apoc1, Apoc3, Apoe, Apof, Apon,
App, Aqp8, Arv1, Cat, Ccdc3, Cebpa, Ces1a, Ces1e, Ces1f, Ces1g, Cftr, Ch25h, Chlsn, Cln6, Cln8, Cnpy4, Cyp11a1, Cyp11b2, Cyp1a2, Cyp27a1, Cyp39a1, Cyp46a1, Cyp51, Cyp7a1, Dgat2,
Dgkq, Dhcr24, Dhcr7, Ebp, Ebpl, Ephx2, Erlin1, Erlin2, Errfi1, Fabp1, Faxdc2, Fdft1, Fdps, Fdx1, Fdxr, Fech, Fgf1, Fgl1, Fmo5, G6pd2, G6pdx, Gba1, Gba2, Gm8978, Gnai1,
Gnb3, Gpr146, Hmgcr, Hmgcs1, Hnf1a, Hsd17b7, Hsd3b7, Idi1, Idi2, Il4, Insig1, Insig2, Kpnb1, Lbr, Lcat, Ldlr, Lep, Lepr, Lipa, Lipc, Lipe, Lipo1, Lipo2, Lipo4, Lmf1,
Lpcat3, Lrp1, Lrp5, Lss, Mapk1, Marchf6, Mbtps1, Mbtps2, Msmo1, Mttp, Mvd, Mvk, Npc1, Npc1l1, Npc2, Npy1r, Nsdhl, Paqr3, Pck1, Pcsk9, Pctp, Pex2, Pip4p1, Pmp22, Pmvk,
Pon1, Prkaca, Qki, Saa1, Sc5d, Scap, Scarb1, Scp2, Sec14l2, Serpina12, Smpd1, Soat1, Soat2, Sqle, Srebf1, Srebf2, Star, Stard4, Sult2a1, Sult2a2, Sult2a3, Sult2a4, Sult2a5, Sult2a6, Sult2a7,
Sult2a8, Sult2b1, Thrb, Tm7sf2, Tnfsf4, Tsku, Ttc39b, Ugt1a1, Ugt1a2, Ugt1a6a, Ugt1a6b, Ugt1a7c, Ugt1a8, Ugt1a9

Set: GOBP_STEROL_METABOLIC_PROCESS
sterol metabolic process
Exact source: GO:0016125
